flavone metabolic process
Homo sapiens, Gene Ontology annotations

The chemical reactions and pathways involving flavones, a class of pigmented plant compounds based on 2-phenyl-4H-1-benzopyran-4-one (2-phenylchromone).

Identifier: GO:0051552
Synonyms: flavone metabolism
Parent terms: is a flavonoid metabolic process; is a pigment metabolic process
Child terms with annotated genes: quercetin catabolic process (1)
Aspect: biological process
Evidence codes: IBA biological aspect of ancestor; IC inferred by curator; IDA direct assay

Genes annotated directly (5):
- UGT1A1 (UDP glucuronosyltransferase family 1 member A1): involved in, IDA PMID:18052087; IBA
- UGT1A10 (UDP glucuronosyltransferase family 1 member A10): involved in, IDA PMID:18052087; IBA
- UGT1A7 (UDP glucuronosyltransferase family 1 member A7): involved in, IC PMID:18052087; IBA
- UGT1A8 (UDP glucuronosyltransferase family 1 member A8): involved in, IDA PMID:18052087; IBA
- UGT1A9 (UDP glucuronosyltransferase family 1 member A9): involved in, IDA PMID:18052087; IBA

Genes annotated directly: involved in, IBA (4):
UGT1A3, UGT1A4, UGT1A5, UGT1A6

Further genes annotated to more specific terms (1):
- LCT (lactase)
